Organism: Mus musculus
Source: Enrichr library ChEA 2022
Set type: target genes near binding peaks of a transcription factor in ChIP experiments
Resource: https://maayanlab.cloud/chea3/

Genes (544):
Aak1 Ablim3 Acadvl Ccr9 Acsl6 Acy1 Adar Adcy2 Add2 Afap1l1 Aff4 Aipl1 Akap1 Aldh9a1 Alms1 Aloxe3 Amotl1 Ankfn1 Ankhd1 Ankrd33b Ankrd53 Ano10 Anp32e Anxa6 Ap1b1
Ap3b2 Apc Apeh Apex2 Aph1a Aplf Apoe App Araf Arap3 Arhgap26 Arhgap4 Arhgef2 Arnt Ascc2 Asprv1 Atg12 Atp1b2 Atrip B3gnt2 B4galt3 Bach1 Bcas3 Bcl6b Brd8
Cacna1d Cacna1f Cadm3 Cadm4 Calb1 Calm1 Camk1g Camk4 Casq1 Casz1 Ccdc117 Ccdc12 Ccdc157 Ccr2 Cct4 Cct5 Cct7 Cd177 Cd48 Cdc23 Cdc25c Cdc42se2 Cdkl5 Cdo1 Cdr2
Celsr3 Cep120 Cep57 Chek2 Chn2 Chordc1 Chrnb1 Chsy3 Clptm1 Clptm1l Cltc Cngb3 Cnot8 Cnrip1 Coil Commd1 Commd10 Coq3 Crtc2 Cspg4 Cspg5 Ctnna1 Ctnna3 Ctnnbip1 Ctnnd2
Ctss Cuedc1 Cwc15 Cyb561d2 Cyb5d1 Cyp26b1 Dact3 Dag1 Dcp2 Dctn1 Dctn4 Dctn5 Dcun1d3 Dedd Depdc5 Derl2 Dgke Dguok Dhrs3 Dhx30 Dhx40 Dlg4 Dap3 Crp Dmd
Dnajc12 Dnajc18 Dpysl3 Dtwd2 Dusp23 Dusp7 Dvl2 Dynll2 Efna5 Egr1 Ehbp1 Eif4a1 Eif5a Endod1 Ensa Epb41l4a Ercc1 Ercc2 Ern2 Etaa1 Ethe1 Etv3 Exoc6b Exosc10 Exosc7
Fam114a2 Fam161a Fam170a Fam53c Fam76b Fam78b Fat3 Fbn2 Fbxo2 Fbxo39 Fbxo46 Fbxo48 Fcer1g Fkbp14 Flad1 Fmr1nb Fstl4 Ftmt Fxr2 Fyco1 G3bp1 Gabarap Galnt10 Gdpd1 Gem
Gemin5 Gemin8 Ggct Gm2a Gmcl1 Gnat1 Gnl3l Gns Golph3l Gpm6a Gpm6b Gps2 Gria1 Grik1 Grip1 H6pd Hand1 Hars2 Hax1 Hdac6 Hemk2 Herc4 Hes7 Hhat Hif3a
Hk2 Hmgxb3 Hmox1 Homer2 Hps4 Hs3st2 Hscb Hspa9 Htra2 Huwe1 Ifrd2 Igsf8 Igsf9 Ik Ikbkg Il17b Il5 Ilf2 Impdh2 Inmt Ino80b Ints3 Ip6k1 Ip6k2 Iqgap3
Irf1 Irf2bp1 Irgq Irx1 Irx2 Irx4 Isx Jakmip1 Jam2 Kcnh1 Elk1 Kcnj10 Kcnn2 Kcnn3 Kdm3b Kdm5c Kdm6b Kif1b Mpp1 Kif9 Klhdc8b Klhl18 Kremen1 Krt18 Krtcap2
Lars2 Lemd3 Limk2 Lmna Lmnb1 Lpcat1 Lrrc2 Lrrc52 Lrrtm2 Lyrm7 Mad2l2 Maml2 Matr3 Mcc Mcf2 Mcl1 Mdh1 Mecp2 Med17 Megf10 Meis1 Mettl9 Mex3b Mfap3 Mgst3
Mid1 Miip Mmp16 Mpdu1 Mphosph10 Mrc2 Mrpl22 Mrpl24 Mrpl36 Mrpl39 Mrpl9 Mrps23 Msi2 Mst1r Mthfr Mtor Mxd1 Myo10 Ndfip1 Drg1 Ndst1 Ndufs2 Ndufs6 Nefh Neil3
Neurl4 Neurog1 Nf2 Nicn1 Nit1 Nktr Nme5 Nme6 Nmur2 Nomo1 Noto Nuf2 Nup88 Nyx Ofd1 Olfml2b Opa3 Opn1mw Osbp2 Osgep Osgin2 Otud5 Otud6b Otud7b P4htm
Papolg Pbrm1 Pbx1 Pcbp4 Pcdh1 Pcdhac2 Pcdhgc3 Pcgf1 Pcyox1l Pde6a Pde8a Pdpn Peli1 Per1 Pes1 Pex14 Pfdn1 Pfkfb4 Pgd Phf23 Phf8 Pi4kb Pik3c3 Pip5k1a Pisd
Pitx1 Pklr Plek Plekho1 Plk1 Plxna2 Pnck Pno1 Polr2a Pou4f3 Ppargc1b Ppef1 Ppm1d Ppm1e Ppm1h Ppp1r13l Ppp2ca Ppp2r2b Prcc Prelid2 Prkab2 Prkar2a Prpf3 Prr11 Prr16
Psd2 Psmd4 Pth1r Ptma Ptpn23 Pus10 Qrich1 Rab38 Rab39b Rad51c Rad54l2 Rai2 Ralyl Rangrf Rapgef6 Reep2 Rere Rhoa Ripk2 Rit2 Rnase12 Rnase4 Rnase9 Rnf115 Rnf123
Rnf126 Rnf185 Rnf43 Rnft1 Ropn1l Rps14 Rps15a Rps6kb1 Rrp9 Rs1 Rxrg S100a16 S100a3 Sacm1l Sap30l Sar1b Scamp3 Scap Scml2 Scnn1g Scpep1 Scrn1 Sec11a Sec14l2 Sec22c
Sec24a Sema3b Sema3f Sema4a Sema6a Sema6c Sertad2 Sertad4 Sesn3 Sez6l Sfi1 Shroom2 Sil1 Sirt1 Slc12a2 Slc1a4 Slc25a33 Slc25a44 Slc25a46 Slc26a2 Slc27a6 Slc36a2 Slc36a4 Slc4a9 Slc6a3
Slc9a7 Slitrk2 Smad5 Smarcc1 Smc1a Smtn Snapin Snrk Snrnp27 Snrpg Sox15 Sparc Spcs3 Spock1 Spsb1 Srd5a1 Srfbp1 Srgap1 Ssr2 Ssr4 Stk32b Stx18 Syn3 Syp Syt14
Syt4 Tbk1 Tbl1x Tbx4 Tcerg1 Tcn2 Tcta Tdrkh Tekt1 Tex14 Tex261 Them4 Them5 Thoc5 Thumpd1 Tlx2 Tmc3 Tmco1 Tmem107 Tmem115 Tmem17 Tmem201 Tmem42 Tnfsf13 Tomm40
Tomm40l Tpst2 Traf3ip3 Traip Trappc1 Trim25 Trim36 Trio Trpc7 Tuft1 Tusc2 Ube2b Ube4b Ubtfl1 Ufc1 Ugp2 Uhmk1 Uqcrc1 Uqcrq Usp32 Usp4 Vbp1 Vegfc Vps45 Vps72
Wbp1 Wdr17 Wdr55 Wdr6 Wfs1 Wnt8a Wrap53 Xbp1 Xcr1 Xpo1 Xpot Xtbd1 Ybx2 Yipf5 Ypel2 Zbtb4 Zbtb7b Zic3 Zmat5

Gene set: CRX 20693478 ChIP-Seq ADULT RETINA Mouse
Study: PMID:20693478
